# Rheaume Et al.Nat Commun.19 Retina Mouse

Organism: Mus musculus
Source: Enrichr library CellMarker 2024
Set type: marker genes of a cell type
Resource: http://bio-bigdata.hrbmu.edu.cn/CellMarker/

Genes (11):
- Cldn11 (claudin 11)
- Lims2 (LIM and senescent cell antigen like domains 2)
- Qrfpr (pyroglutamylated RFamide peptide receptor)
- Gprc5c (G protein-coupled receptor, family C, group 5, member C)
- Uts2b (urotensin 2B)
- Lmo2 (LIM domain only 2)
- Esrrb (estrogen related receptor, beta)
- Pcdh20 (protocadherin 20)
- Anxa11 (annexin A11)
- Cfap77 (cilia and flagella associated protein 77)
- Hes1 (hes family bHLH transcription factor 1)
